Organism: Aspergillus nidulans FGSC A4
Source: Gene Ontology annotations
Aspect: cellular component
Evidence codes: IBA biological aspect of ancestor; IEA electronic annotation

Genes annotated directly (1):
- ANIA_05196 (WD40 repeat domain-containing protein): part of, IBA; IEA

Genes annotated directly: part of, IBA (36):
ANIA_07291, ANIA_10561, ANIA_01363, ANIA_04665, fal1, ANIA_09085, ANIA_01495, ANIA_01802, ANIA_10966, ANIA_05530, cyp10, ANIA_05827, prp28, ANIA_00767, prp8, cyp1, ANIA_07447, prp46, ANIA_07290, ANIA_02007, cwc15, ANIA_04244, cwc27, ANIA_04721, ANIA_00442,
ANIA_08841, ANIA_05098, ANIA_07014, cwc22, ANIA_02420, LSM3, ANIA_02105, ANIA_04760, syf2, isy1, cyp8

Further genes annotated to more specific terms (6):
- ANIA_01408 (116 kDa U5 small nuclear ribonucleoprotein component)
- ANIA_08001 (mRNA splicing protein YJU2)
- clf1 (protein clf1)
- cwc2 (protein cwc2)
- slt11 (protein slt11)
- syf1

GO term: catalytic step 2 spliceosome
A spliceosomal complex that contains three snRNPs, including U5, bound to a splicing intermediate in which the first catalytic cleavage of the 5' splice site has occurred. The precise subunit composition differs significantly from that of the catalytic step 1, or activated, spliceosome, and includes many proteins in addition to those found in the associated snRNPs.
Identifier: GO:0071013
Parent terms: is a spliceosomal complex; is a catalytic complex
Child terms with annotated genes: U2-type catalytic step 2 spliceosome (7)
